# CCCCCAG

Organism: Homo sapiens
Source: miEAA, miRBase Seed family mature

microRNAs (1):
- hsa-miR-361-3p
